Organism: Saccharomyces cerevisiae S288C
Source: Saccharomyces Genome Database phenotype annotations

Genes whose perturbation gives this phenotype (9):
- MPD2 (protein disulfide isomerase MPD2): null, large-scale survey PMID:10407277
- ZAP1 (Zap1p): null, large-scale survey PMID:10407277
- CYK3 (Cyk3p): null, large-scale survey PMID:10407277
- RCY1 (Rcy1p): null, large-scale survey PMID:10407277
- YHC3 (amino acid transporter YHC3): null, large-scale survey PMID:10407277
- SLZ1 (Slz1p): null, large-scale survey PMID:10407277
- YNL058C (uncharacterized protein): null, large-scale survey PMID:10407277
- PHB2 (prohibitin subunit PHB2): null, large-scale survey PMID:10407277
- RTT106 (Rtt106p): null, large-scale survey PMID:10407277

Phenotype: resistance to chemicals: decreased (loperamide)
Parent terms: is a resistance to chemicals: decreased
